Organism: Gallus gallus
Source: Gene Ontology annotations
Aspect: cellular component
Evidence codes: IBA biological aspect of ancestor; IEA electronic annotation

Genes annotated directly (3):
- MTX2 (metaxin 2): part of, IEA
- MTX3 (metaxin 3): part of, IEA; IBA
- SAMM50 (SAMM50 sorting and assembly machinery component): part of, IBA; IEA

GO term: SAM complex
A large complex of the mitochondrial outer membrane that mediates sorting of some imported proteins to the outer membrane and their assembly in the membrane; functions after import of incoming proteins by the mitochondrial outer membrane translocase complex.
Identifier: GO:0001401
Synonyms: mitochondrial sorting and assembly machinery complex; TOB complex
Parent terms: is a mitochondrial outer membrane translocase complex
